Organism: Drosophila melanogaster
Source: Alliance of Genome Resources disease annotations
Evidence codes: IEA electronic annotation

Associated genes (1):
- mldr (mulder): implicated, CEC (P{KK108043}unspecified) PMID:35663400 | implicated via orthology, IEA based on PRORP (Hsa)

Disease: combined oxidative phosphorylation deficiency 54
A combined oxidative phosphorylation deficiency that has material basis in homozygous or compound heterozygous mutation in the PRORP gene on chromosome 14q13.
Identifier: DOID:0070427
Synonyms: COXPD54; PRORP-RELATED CONDITION
Parent terms: is a autosomal recessive disease; is a combined oxidative phosphorylation deficiency
